Organism: Saccharomyces cerevisiae S288C
Source: Saccharomyces Genome Database phenotype annotations (part 11 of 11)

Genes whose perturbation gives this phenotype, continued:
- SPR3: null, systematic mutation set, nitrogen limitation, gene critical for growth in nitrogen-limited medium PMID:40205732
- GCD7: reduction of function, classical genetics PMID:30115954
- PHO90: overexpression, systematic mutation set PMID:16455487
- CIA2: conditional, classical genetics PMID:21085121
- BUD30: null, systematic mutation set, lignocellulosic wheat straw hydrolysate (WSH) PMID:25287021
- HPA2: overexpression, classical genetics PMID:23775086; null, systematic mutation set, sulfur limitation, gene critical for growth in sulfur-limited medium PMID:40205732
- SEC66: null, systematic mutation set, lignocellulosic wheat straw hydrolysate (WSH) PMID:25287021
- ZDS1: null, systematic mutation set, sulfur limitation, gene critical for growth in sulfur-limited medium PMID:40205732
- RPN4: overexpression, systematic mutation set PMID:16455487
- ATE1: overexpression, systematic mutation set PMID:16455487
- SNR52: null, classical genetics, reduced temperature (17°C) PMID:15546625
- ANB1: null, systematic mutation set, sulfur limitation, gene critical for growth in sulfur-limited medium PMID:40205732
- TRM732: overexpression, systematic mutation set PMID:16455487; null, systematic mutation set, nitrogen limitation, gene critical for growth in nitrogen-limited medium PMID:40205732; null, systematic mutation set, sulfur limitation, gene critical for growth in sulfur-limited medium PMID:40205732
- SGA1: null, systematic mutation set, sulfur limitation, gene critical for growth in sulfur-limited medium PMID:40205732
- NUG1: reduction of function, classical genetics PMID:16803892
- HPM1: null, systematic mutation set, sulfur limitation, gene critical for growth in sulfur-limited medium PMID:40205732
- PDP3: null, classical genetics PMID:28903324; reduction of function, classical genetics PMID:28903324
- RPL8B: null, classical genetics PMID:22893726; null, systematic mutation set, sulfur limitation, gene critical for growth in sulfur-limited medium PMID:40205732
- PHO4: overexpression, systematic mutation set PMID:16455487; null, systematic mutation set, nitrogen limitation, gene critical for growth in nitrogen-limited medium PMID:40205732; null, systematic mutation set, sulfur limitation, gene critical for growth in sulfur-limited medium PMID:40205732
- MSC6: null, systematic mutation set, sulfur limitation, gene critical for growth in sulfur-limited medium PMID:40205732
- SRB6: conditional, large-scale survey, permissive temperature (25°C) PMID:18439903
- DAK1: null, systematic mutation set, sulfur limitation, gene critical for growth in sulfur-limited medium PMID:40205732
- TAZ1: null, systematic mutation set, nitrogen limitation, gene critical for growth in nitrogen-limited medium PMID:40205732
- YJL007C: null, systematic mutation set, sulfur limitation, gene critical for growth in sulfur-limited medium PMID:40205732
- VPS25: null, systematic mutation set, lignocellulosic wheat straw hydrolysate (WSH) PMID:25287021
- DCS1: null, classical genetics, nonfermentable carbon source, decreased growth on glycerol, ethanol and lactate containing media PMID:22570495
- ALE2: overexpression, systematic mutation set PMID:16455487
- ATP18: null, systematic mutation set, nitrogen limitation, gene critical for growth in nitrogen-limited medium PMID:40205732; null, systematic mutation set, sulfur limitation, gene critical for growth in sulfur-limited medium PMID:40205732
- RCF1: overexpression, systematic mutation set PMID:16455487; null, systematic mutation set, lignocellulosic wheat straw hydrolysate (WSH) PMID:25287021; null, systematic mutation set, nitrogen limitation, gene critical for growth in nitrogen-limited medium PMID:40205732; 1 more
- RPL1A: overexpression, systematic mutation set PMID:16455487
- YKL118W: overexpression, systematic mutation set PMID:16455487; null, systematic mutation set, lignocellulosic wheat straw hydrolysate (WSH) PMID:25287021; null, systematic mutation set, sulfur limitation, gene critical for growth in sulfur-limited medium PMID:40205732
- GZF3: overexpression, systematic mutation set PMID:16455487
- BUR6: null, systematic mutation set, anaerobic conditions (YPD plus ergosterol and Tween-80 in th, heterozygous null mutants were sporulated, dissected, and incubated anaerobically to test growth of  PMID:16630279
- SRT1: overexpression, systematic mutation set, class 3 gene, negatively impacts growth for strains with 16 chromosomes but not those containing two PMID:39043187; null, systematic mutation set, nitrogen limitation, gene critical for growth in nitrogen-limited medium PMID:40205732
- SSK1: overexpression, systematic mutation set PMID:16455487; overexpression, classical genetics PMID:25888817
- NPR3 (Npr3p): overexpression, systematic mutation set PMID:16455487
- ATG23: null, systematic mutation set, nitrogen limitation, gene critical for growth in nitrogen-limited medium PMID:40205732; null, systematic mutation set, sulfur limitation, gene critical for growth in sulfur-limited medium PMID:40205732
- ERG24 (delta(14)-sterol reductase): null, systematic mutation set, lignocellulosic wheat straw hydrolysate (WSH) PMID:25287021
- REG2: null, systematic mutation set, nitrogen limitation, gene critical for growth in nitrogen-limited medium PMID:40205732
- SED1 (Sed1p): null, classical genetics PMID:9485599; null, classical genetics, high iron medium (500 uM ferrous ammonium sulfate, 100 uM BP PMID:15611868; null, systematic mutation set, nitrogen limitation, gene critical for growth in nitrogen-limited medium PMID:40205732; 1 more
- GPI8: overexpression, systematic mutation set PMID:16455487
- PBP1: null, systematic mutation set, nitrogen limitation, gene critical for growth in nitrogen-limited medium PMID:40205732
- CTF4: null, classical genetics PMID:20381454; null, systematic mutation set, nitrogen limitation, gene critical for growth in nitrogen-limited medium PMID:40205732; null, systematic mutation set, sulfur limitation, gene critical for growth in sulfur-limited medium PMID:40205732
- YGR226C: null, systematic mutation set, nitrogen limitation, gene critical for growth in nitrogen-limited medium PMID:40205732
- SDC25: overexpression, systematic mutation set PMID:16455487
- YNL067W-B: null, systematic mutation set, sulfur limitation, gene critical for growth in sulfur-limited medium PMID:40205732
- SRB5 (Srb5p): null, classical genetics, permissive temperature (30°C) PMID:16964259
- RPL13A: overexpression, systematic mutation set PMID:16455487; null, systematic mutation set, lignocellulosic wheat straw hydrolysate (WSH) PMID:25287021
- ULS1: null, systematic mutation set, nitrogen limitation, gene critical for growth in nitrogen-limited medium PMID:40205732
- YMR122C: null, systematic mutation set, sulfur limitation, gene critical for growth in sulfur-limited medium PMID:40205732
- PDX1: overexpression, systematic mutation set, class 3 gene, negatively impacts growth for strains with 16 chromosomes but not those containing two PMID:39043187
- ADE12 (adenylosuccinate synthase): null, classical genetics, minimal medium supplemented with adenine PMID:5807803; null, classical genetics, SD plus adenine, growth defect on SD media with a low concentration of adenine (5 μg/ml) PMID:40331943
- PRP45 (mRNA splicing protein PRP45): overexpression, systematic mutation set PMID:16455487
- TIF4632: overexpression, systematic mutation set PMID:16455487; conditional, classical genetics PMID:23184954
- YMR317W: null, systematic mutation set, nitrogen limitation, gene critical for growth in nitrogen-limited medium PMID:40205732
- INN1: null, classical genetics, slow growth PMID:19528296
- PIH1: null, classical genetics PMID:25170085
- HEL1: null, systematic mutation set, nitrogen limitation, gene critical for growth in nitrogen-limited medium PMID:40205732; null, systematic mutation set, sulfur limitation, gene critical for growth in sulfur-limited medium PMID:40205732
- HIT1: null, classical genetics PMID:25170085
- EAF6: null, systematic mutation set, sulfur limitation, gene critical for growth in sulfur-limited medium PMID:40205732
- RPS12: null, classical genetics, YPD PMID:22377630; null, classical genetics PMID:32408794
- PSR1: null, systematic mutation set, nitrogen limitation, gene critical for growth in nitrogen-limited medium PMID:40205732
- HFI1: null, classical genetics PMID:9154821; overexpression, systematic mutation set PMID:16455487
- TAH18: reduction of function, classical genetics PMID:19194512
- HSC82: null, systematic mutation set, nitrogen limitation, gene critical for growth in nitrogen-limited medium PMID:40205732; null, systematic mutation set, sulfur limitation, gene critical for growth in sulfur-limited medium PMID:40205732
- IMD3: null, systematic mutation set, sulfur limitation, gene critical for growth in sulfur-limited medium PMID:40205732
- EMC1: null, systematic mutation set, lignocellulosic wheat straw hydrolysate (WSH) PMID:25287021
- YIM1: null, systematic mutation set, nitrogen limitation, gene critical for growth in nitrogen-limited medium PMID:40205732
- PTR2: overexpression, systematic mutation set PMID:16455487
- VMA3: null, homozygous diploid, systematic mutation set, low iron level in media PMID:14594803; overexpression, systematic mutation set PMID:16455487
- YML012C-A: null, systematic mutation set, nitrogen limitation, gene critical for growth in nitrogen-limited medium PMID:40205732; null, systematic mutation set, sulfur limitation, gene critical for growth in sulfur-limited medium PMID:40205732
- PHD1: null, systematic mutation set, nitrogen limitation, gene critical for growth in nitrogen-limited medium PMID:40205732; null, systematic mutation set, sulfur limitation, gene critical for growth in sulfur-limited medium PMID:40205732
- RHO1: reduction of function, classical genetics, slightly slower growth relative to wt at 25 and 30 deg C, and much slower at 37 deg C. PMID:32800898
- MRPL7: null, systematic mutation set, nitrogen limitation, gene critical for growth in nitrogen-limited medium PMID:40205732
- RPL31A: null, classical genetics, slow growth at all temperatures PMID:18829863
- CDC26: null, systematic mutation set, nitrogen limitation, gene critical for growth in nitrogen-limited medium PMID:40205732; null, systematic mutation set, sulfur limitation, gene critical for growth in sulfur-limited medium PMID:40205732
- SPT10 (Spt10p): overexpression, systematic mutation set PMID:16455487; null, systematic mutation set, nitrogen limitation, gene critical for growth in nitrogen-limited medium PMID:40205732
- IPA1: null, classical genetics, slow growing at 30 deg C PMID:32009536
- DAM1: reduction of function, classical genetics, severely impaired growth PMID:38060647
- PTC7: overexpression, systematic mutation set PMID:16455487
- ALT2: overexpression, systematic mutation set PMID:16455487
- CYK3: overexpression, systematic mutation set PMID:16455487
- HSL1: null, systematic mutation set, sulfur limitation, gene critical for growth in sulfur-limited medium PMID:40205732
- AZR1: null, systematic mutation set, nitrogen limitation, gene critical for growth in nitrogen-limited medium PMID:40205732; null, systematic mutation set, sulfur limitation, gene critical for growth in sulfur-limited medium PMID:40205732
- KAR9: overexpression, classical genetics PMID:26906737; null, classical genetics PMID:31358968
- YDR417C: null, systematic mutation set, lignocellulosic wheat straw hydrolysate (WSH) PMID:25287021
- SAT4: null, systematic mutation set, nitrogen limitation, gene critical for growth in nitrogen-limited medium PMID:40205732; null, systematic mutation set, sulfur limitation, gene critical for growth in sulfur-limited medium PMID:40205732
- PSE1 (importin PSE1): conditional, classical genetics, permissive temperature (25°C), slow growth relative to wt PMID:9238021; null, classical genetics, extremely slow growth, forming tiny microcolonies PMID:30341817
- YNR064C (epoxide hydrolase): overexpression, systematic mutation set, class 3 gene, negatively impacts growth for strains with 16 chromosomes but not those containing two PMID:39043187
- YPL199C: null, classical genetics PMID:32641451
- UBX2 (Ubx2p): null, systematic mutation set, nitrogen limitation, gene critical for growth in nitrogen-limited medium PMID:40205732; null, systematic mutation set, sulfur limitation, gene critical for growth in sulfur-limited medium PMID:40205732
- YMR158C-A: null, systematic mutation set, sulfur limitation, gene critical for growth in sulfur-limited medium PMID:40205732
- KAR1 (Kar1p): overexpression, systematic mutation set PMID:16455487
- VBA3: overexpression, systematic mutation set PMID:16455487; null, systematic mutation set, nitrogen limitation, gene critical for growth in nitrogen-limited medium PMID:40205732; null, systematic mutation set, sulfur limitation, gene critical for growth in sulfur-limited medium PMID:40205732
- MME1: overexpression, systematic mutation set PMID:16455487; null, systematic mutation set, sulfur limitation, gene critical for growth in sulfur-limited medium PMID:40205732
- SSS1: reduction of function, classical genetics PMID:21355855
- YGR016C-A: null, classical genetics, YPDA PMID:37164009
- SSN3 (cyclin-dependent serine/threonine protein kinase SSN3): null, classical genetics PMID:7501465
- AIM26: null, systematic mutation set, nitrogen limitation, gene critical for growth in nitrogen-limited medium PMID:40205732
- YMR194C-A: null, systematic mutation set, lignocellulosic wheat straw hydrolysate (WSH) PMID:25287021
- YMR209C: null, systematic mutation set, sulfur limitation, gene critical for growth in sulfur-limited medium PMID:40205732
- BIO3: null, systematic mutation set, nitrogen limitation, gene critical for growth in nitrogen-limited medium PMID:40205732; null, systematic mutation set, sulfur limitation, gene critical for growth in sulfur-limited medium PMID:40205732
- VPS62: null, systematic mutation set, nitrogen limitation, gene critical for growth in nitrogen-limited medium PMID:40205732; null, systematic mutation set, sulfur limitation, gene critical for growth in sulfur-limited medium PMID:40205732
- CIT2: null, systematic mutation set, nitrogen limitation, gene critical for growth in nitrogen-limited medium PMID:40205732; null, systematic mutation set, sulfur limitation, gene critical for growth in sulfur-limited medium PMID:40205732
- ESC8: null, systematic mutation set, sulfur limitation, gene critical for growth in sulfur-limited medium PMID:40205732
- THI72: null, systematic mutation set, nitrogen limitation, gene critical for growth in nitrogen-limited medium PMID:40205732
- RPS2: dominant negative, classical genetics, slightly dominant negative; ectopic expression as a GFP fusion protein in wt cells results in reduce PMID:31182640; reduction of function, classical genetics, mild growth defect PMID:31062022
- CVM2: null, systematic mutation set, nitrogen limitation, gene critical for growth in nitrogen-limited medium PMID:40205732; null, systematic mutation set, sulfur limitation, gene critical for growth in sulfur-limited medium PMID:40205732
- ATG36: overexpression, systematic mutation set PMID:16455487
- PET54: overexpression, systematic mutation set PMID:16455487; null, systematic mutation set, nitrogen limitation, gene critical for growth in nitrogen-limited medium PMID:40205732
- SPE2: overexpression, systematic mutation set PMID:16455487
- BCK2: overexpression, systematic mutation set, class 1 gene, negatively impacts growth for strains containing two chromosomes, 2B (2-chromosome Boe PMID:39043187
- FUS2: null, systematic mutation set, sulfur limitation, gene critical for growth in sulfur-limited medium PMID:40205732
- PAR32: overexpression, systematic mutation set PMID:16455487
- GAL2: overexpression, systematic mutation set PMID:16455487
- COP1: overexpression, systematic mutation set PMID:16455487
- MMP1: null, systematic mutation set, nitrogen limitation, gene critical for growth in nitrogen-limited medium PMID:40205732; null, systematic mutation set, sulfur limitation, gene critical for growth in sulfur-limited medium PMID:40205732
- TBF1: repressible, classical genetics, clear auxin dependent growth retardation of growth at temperatures <28°C PMID:38923089; repressible, classical genetics, YPD, 5‐Adamantyl‐IAA dependent growth retardation of growth on rich media containing glucose, lactase or  PMID:38923089; reduction of function, classical genetics, slow growth at 30°C PMID:41505095
- PDR8: null, systematic mutation set, sulfur limitation, gene critical for growth in sulfur-limited medium PMID:40205732
- MGL2: null, systematic mutation set, sulfur limitation, gene critical for growth in sulfur-limited medium PMID:40205732
- SET4: overexpression, systematic mutation set PMID:16455487; overexpression, classical genetics PMID:30082318
- TIF1: null, systematic mutation set, nitrogen limitation, gene critical for growth in nitrogen-limited medium PMID:40205732
- HXT10: overexpression, systematic mutation set PMID:16455487
- DBF20: null, systematic mutation set, nitrogen limitation, gene critical for growth in nitrogen-limited medium PMID:40205732
- NNR1: null, systematic mutation set, sulfur limitation, gene critical for growth in sulfur-limited medium PMID:40205732
- LTO1 (ribosome biosynthesis protein LTO1): null, systematic mutation set, anaerobic conditions (YPD plus ergosterol and Tween-80 in th, heterozygous null mutants were sporulated, dissected, and incubated anaerobically to test growth of  PMID:16630279
- LAM6: null, systematic mutation set, nitrogen limitation, gene critical for growth in nitrogen-limited medium PMID:40205732; null, systematic mutation set, sulfur limitation, gene critical for growth in sulfur-limited medium PMID:40205732
- SMF2: null, systematic mutation set, nitrogen limitation, gene critical for growth in nitrogen-limited medium PMID:40205732
- SAG1: null, systematic mutation set, lignocellulosic wheat straw hydrolysate (WSH) PMID:25287021; null, systematic mutation set, sulfur limitation, gene critical for growth in sulfur-limited medium PMID:40205732
- CYR1: repressible, classical genetics PMID:21190544
- PLP1: null, systematic mutation set, nitrogen limitation, gene critical for growth in nitrogen-limited medium PMID:40205732
- LCD1: null, systematic mutation set, anaerobic conditions (YPD plus ergosterol and Tween-80 in th, heterozygous null mutants were sporulated, dissected, and incubated anaerobically to test growth of  PMID:16630279; null, classical genetics PMID:31369547
- DBP6: dominant negative, classical genetics, wild type gene present; mutant gene expressed from a galactose-inducible promoter PMID:16449635
- SEC6: conditional, classical genetics, severe growth defect PMID:38478607
- SWI6: overexpression, systematic mutation set PMID:16455487; null, systematic mutation set, nitrogen limitation, gene critical for growth in nitrogen-limited medium PMID:40205732; null, systematic mutation set, sulfur limitation, gene critical for growth in sulfur-limited medium PMID:40205732
- YMR027W: null, systematic mutation set, sulfur limitation, gene critical for growth in sulfur-limited medium PMID:40205732
- YEH2: null, systematic mutation set, nitrogen limitation, gene critical for growth in nitrogen-limited medium PMID:40205732
- BNA7: null, classical genetics PMID:18205391
- RHO2: null, systematic mutation set, nitrogen limitation, gene critical for growth in nitrogen-limited medium PMID:40205732
- ORC1: overexpression, classical genetics PMID:18393942; reduction of function, classical genetics, mild growth defect PMID:37020028
- TAF1: overexpression, classical genetics, has a dominant negative effect PMID:11158301; overexpression, classical genetics, reduced temperature (19°C), dominant negative effect with a modest decrease in growth in the presence of the wildtype gene; simi PMID:16407318; overexpression, classical genetics, reduced temperature (19°C), dominant negative effect with decreased growth in the presence of the wildtype gene; similar results PMID:16407318
- PPH3: overexpression, systematic mutation set PMID:16455487
- BNR1: null, classical genetics PMID:23671312
- MPS1 (serine/threonine/tyrosine protein kinase MPS1): overexpression, systematic mutation set PMID:16455487
- MPE1: overexpression, systematic mutation set PMID:16455487; conditional, classical genetics, permissive temperature (30°C), poor growth PMID:25135474; conditional, classical genetics, permissive temperature (30°C), slow growth at 30 deg C and 37 deg C PMID:25135474
- YOL075C: overexpression, systematic mutation set PMID:16455487
- AAC3: overexpression, systematic mutation set PMID:16455487
- IMP1: null, systematic mutation set, nitrogen limitation, gene critical for growth in nitrogen-limited medium PMID:40205732
- PIP2 (oleate-activated transcription factor PIP2): null, systematic mutation set, sulfur limitation, gene critical for growth in sulfur-limited medium PMID:40205732
- PBI1: null, systematic mutation set, sulfur limitation, gene critical for growth in sulfur-limited medium PMID:40205732
- IFM1: null, systematic mutation set, nitrogen limitation, gene critical for growth in nitrogen-limited medium PMID:40205732; null, systematic mutation set, sulfur limitation, gene critical for growth in sulfur-limited medium PMID:40205732
- TIF11: reduction of function, classical genetics PMID:17242201; reduction of function, classical genetics, gcn2∆ background PMID:17332751; reduction of function, classical genetics, gcn2∆ background PMID:16193068; 1 more
- NUP42: overexpression, systematic mutation set PMID:16455487; null, systematic mutation set, nitrogen limitation, gene critical for growth in nitrogen-limited medium PMID:40205732
- DEF1: null, classical genetics, slow growth relative to wt; suppressed by overexpression of SMY2 PMID:36288698
- ESS1: overexpression, classical genetics, undergo 2-3 doublings and then cease growth; a small fraction of cells contain aberrant morphologies PMID:2648698; conditional, classical genetics, permissive temperature (30°C), reduced growth relative to wt; H164R; similar results with ess1-A144T PMID:16410768; overexpression, systematic mutation set PMID:16455487; 1 more
- PFS1: overexpression, systematic mutation set PMID:16455487
- SRL2: null, systematic mutation set, nitrogen limitation, gene critical for growth in nitrogen-limited medium PMID:40205732
- IRC5: null, systematic mutation set, nitrogen limitation, gene critical for growth in nitrogen-limited medium PMID:40205732; null, systematic mutation set, sulfur limitation, gene critical for growth in sulfur-limited medium PMID:40205732
- CUL3: null, systematic mutation set, nitrogen limitation, gene critical for growth in nitrogen-limited medium PMID:40205732
- YJR026W: null, systematic mutation set, sulfur limitation, gene critical for growth in sulfur-limited medium PMID:40205732
- PPH22: overexpression, systematic mutation set PMID:16455487
- LTV1: null, systematic mutation set, lignocellulosic wheat straw hydrolysate (WSH) PMID:25287021
- SNF5: null, classical genetics, YPD plate | elevated (37°C) | standard (30°C) PMID:32284172
- GSF2: null, systematic mutation set, nitrogen limitation, gene critical for growth in nitrogen-limited medium PMID:40205732
- SLD2: reduction of function, large-scale survey, severe growth defect PMID:24307213
- UBX3: overexpression, systematic mutation set PMID:16455487; null, systematic mutation set, nitrogen limitation, gene critical for growth in nitrogen-limited medium PMID:40205732
- MCP1: overexpression, systematic mutation set PMID:16455487
- MFA1: null, systematic mutation set, nitrogen limitation, gene critical for growth in nitrogen-limited medium PMID:40205732
- URN1: null, systematic mutation set, sulfur limitation, gene critical for growth in sulfur-limited medium PMID:40205732
- CBF5: reduction of function, phenotype assays PMID:40173234
- MED8: conditional, classical genetics, elevated temperature (37°C) PMID:16964259; conditional, classical genetics, permissive temperature (30°C) PMID:16964259
- RAX2: null, systematic mutation set, sulfur limitation, gene critical for growth in sulfur-limited medium PMID:40205732
- HSV2: null, systematic mutation set, nitrogen limitation, gene critical for growth in nitrogen-limited medium PMID:40205732
- COA6: null, systematic mutation set, sulfur limitation, gene critical for growth in sulfur-limited medium PMID:40205732
- MSS2: overexpression, systematic mutation set PMID:16455487
- RNR4: null, classical genetics, generation time 50% greater than wild type PMID:9315671; null, classical genetics PMID:30452489; null, systematic mutation set, sulfur limitation, gene critical for growth in sulfur-limited medium PMID:40205732
- FAA4 (long-chain fatty acid-CoA ligase FAA4): overexpression, systematic mutation set PMID:16455487; null, systematic mutation set, sulfur limitation, gene critical for growth in sulfur-limited medium PMID:40205732
- FET4: null, systematic mutation set, nitrogen limitation, gene critical for growth in nitrogen-limited medium PMID:40205732
- MAK32: null, systematic mutation set, lignocellulosic wheat straw hydrolysate (WSH) PMID:25287021; null, systematic mutation set, nitrogen limitation, gene critical for growth in nitrogen-limited medium PMID:40205732
- PLB1: null, systematic mutation set, sulfur limitation, gene critical for growth in sulfur-limited medium PMID:40205732
- ELO1: overexpression, systematic mutation set PMID:16455487; null, systematic mutation set, nitrogen limitation, gene critical for growth in nitrogen-limited medium PMID:40205732; null, systematic mutation set, sulfur limitation, gene critical for growth in sulfur-limited medium PMID:40205732
- TES1: overexpression, systematic mutation set PMID:16455487; null, systematic mutation set, sulfur limitation, gene critical for growth in sulfur-limited medium PMID:40205732
- NDJ1: overexpression, systematic mutation set PMID:16455487
- LDB17: null, systematic mutation set, lignocellulosic wheat straw hydrolysate (WSH) PMID:25287021
- MRS6: overexpression, classical genetics, galactose (2%), growth defect PMID:33335117
- KCH1: overexpression, systematic mutation set PMID:16455487; null, systematic mutation set, sulfur limitation, gene critical for growth in sulfur-limited medium PMID:40205732
- NUP170: overexpression, classical genetics PMID:19414606
- MGA1: overexpression, systematic mutation set PMID:16455487
- PRR1: null, systematic mutation set, nitrogen limitation, gene critical for growth in nitrogen-limited medium PMID:40205732; null, systematic mutation set, sulfur limitation, gene critical for growth in sulfur-limited medium PMID:40205732
- VPS55: null, systematic mutation set, nitrogen limitation, gene critical for growth in nitrogen-limited medium PMID:40205732
- HOF1: null, classical genetics, permissive temperature (23°C), slow growth PMID:9864366; null, systematic mutation set, sulfur limitation, gene critical for growth in sulfur-limited medium PMID:40205732
- NUP1: overexpression, systematic mutation set PMID:16455487
- SLI15: overexpression, systematic mutation set PMID:16455487
- URE2: null, systematic mutation set, nitrogen limitation, gene critical for growth in nitrogen-limited medium PMID:40205732; null, systematic mutation set, sulfur limitation, gene critical for growth in sulfur-limited medium PMID:40205732
- CTF19: null, systematic mutation set, nitrogen limitation, gene critical for growth in nitrogen-limited medium PMID:40205732
- HEM4: overexpression, systematic mutation set PMID:16455487

Further genes annotated to more specific terms (33):
- AAH1 (adenine deaminase)
- ARO3 (3-deoxy-7-phosphoheptulonate synthase ARO3)
- ARO4 (3-deoxy-7-phosphoheptulonate synthase ARO4)
- BMH1 (14-3-3 family protein BMH1)
- BOR1 (Bor1p)
- BUD19 (Dubious open reading frame; unlikely to encode a functional protein, based on available experimental and comparative sequence data; not conserved in closely related Saccharomyces species; 88% of ORF overlaps the verified gene RPL39; diploid mutant displays a weak budding pattern phenotype in a systematic assay)
- COS1 (Cos1p)
- EAF7 (Eaf7p)
- FAR11 (Far11p)
- FEN2 (Fen2p)
- GUP1 (O-acyltransferase)
- IDH1 (isocitrate dehydrogenase (NAD(+)) IDH1)
- INO4 (Ino4p)
- IPK1 (inositol pentakisphosphate 2-kinase)
- IRC13 (Irc13p)
- MPF1 (Mpf1p)
- OPI3 (bifunctional phosphatidyl-N-methylethanolamine N-methyltransferase/phosphatidyl-N-dimethylethanolamine N-methyltransferase)
- ORM1 (sphingolipid homeostasis protein ORM1)
- PEX25 (Pex25p)
- RAS2 (Ras family GTPase RAS2)
- RPA34 (DNA-directed RNA polymerase I subunit RPA34)
- RPB4 (DNA-directed RNA polymerase II subunit RPB4)
- RPS27B (40S ribosomal protein eS27 RPS27B)
- RQT4 (Rqt4p)
- SNT1 (Snt1p)
- TEP1 (putative phosphatidylinositol-3,4,5-trisphosphate 3-phosphatase)
- TEX1 (Tex1p)
- YGL007C-A (uncharacterized protein)
- YGL188C-A (uncharacterized protein)
- YHL015W-A (uncharacterized protein)
- YNL143C (uncharacterized protein)
- YNL285W
- ZRT2 (low-affinity Zn(2+) transporter ZRT2)

Phenotype: vegetative growth: decreased
Growth under standard culture conditions (liquid or solid media).
Child terms with annotated genes: vegetative growth: decreased (glucose) (1); vegetative growth: decreased (5-hydroxymethylfurfural | acetic acid | furfural) (214); vegetative growth: decreased (phenylalanine) (1); vegetative growth: decreased (D-glucose) (1); vegetative growth: decreased (paraquat) (1); vegetative growth: decreased (iron(2+) sulfate) (1); vegetative growth: decreased (tyrosine) (1); vegetative growth: decreased (sirolimus) (2); vegetative growth: decreased (sodium chloride) (2); vegetative growth: decreased (D-serine) (1); vegetative growth: decreased (lithium chloride) (1); vegetative growth: decreased (6-azauracil) (1); vegetative growth: decreased (cadmium(2+)) (1); vegetative growth: decreased (thiamine(1+)) (1); vegetative growth: decreased (zinc dichloride) (2); vegetative growth: decreased (oleate) (1)
